# mitochondrion distribution

Organism: Sus scrofa
Source: Gene Ontology annotations
Aspect: biological process
Evidence codes: IBA biological aspect of ancestor; IEA electronic annotation

Any process that establishes the spatial arrangement of mitochondria between and within cells.

Genes annotated directly (4):
- HAP1 (huntingtin associated protein 1): involved in, IBA
- MSTO1 (misato mitochondrial distribution and morphology regulator 1): involved in, IEA
- MTM1 (myotubularin 1): involved in, IBA; IEA
- TRAK2 (trafficking kinesin protein 2): involved in, IBA

Further genes annotated to more specific terms (5):
- PKD1 (polycystin 1, transient receptor potential channel interacting)
- LRRK2 (leucine rich repeat kinase 2)
- EPCIP (exosomal polycystin 1 interacting protein)
- ARMC1 (armadillo repeat containing 1)
- FGD4 (FYVE, RhoGEF and PH domain containing 4)

Identifier: GO:0048311
Synonyms: distribution of mitochondria; mitochondrial distribution
Parent terms: is a mitochondrion localization
Child terms with annotated genes: intracellular distribution of mitochondria (3); mitocytosis (2)
